Organism: Homo sapiens
Source: ChEA3, Enrichr query co-occurrence library
Content: the 300 genes that most often appear with the factor in gene lists submitted for enrichment analysis

Co-occurring genes (298):
EGR1 ZFP28 ZNF528 ZIK1 ZNF649 ZNF667 ZNF570 ZFP82 ZNF615 NCOA3 BHLHE40 ZNF43 ZNF404 ABCB1 ZNF606 HOOK1 HOOK2 ZNF682 ZNF420 ZNF471 ZNF626 PXDN SMIM29 ZNF583 ZNF568
ARHGAP42 ZNF256 ZNF793 PDPK1 FZD9 ZNF253 ZFP30 ZNF493 ZNF607 ZNF300 ZNF880 ZNF345 SERPINB8 CHD6 ZNF529 ZNF544 CHEK2 PKN1 ZNF813 LCOR ZNF347 ZNF616 ZNF567 ZNF582 ZNF571
ZNF594 CXCL10 ZSCAN18 ZNF415 ZNF845 POPDC1 FGFR1 ZNF542P ZNF461 ZNF135 ZNF614 ZNF566 ZNF585B ZNF772 DDIT4 ZNF160 ZNF569 THBS1 FOS ZNF382 ZNF737 ZNF234 ZNF525 CADPS2 ZNF260
ZNF610 PTP4A3 CCN2 PODXL DLEC1 ZNF320 ZNF677 ZNF91 ZNF613 PCDHB16 ZNF829 ZNF776 ZNF432 ZNF329 ZNF134 ZNF28 ZNF844 SLC2A3 FEM1C ZNF605 ZNF701 VEGFA ZNF573 ZNF354C ZNF285
DPYSL2 OSER1 ZNF331 ZNF585A ZFP14 RORA ZNF426 ZNF83 KIT ZNF141 ZNF429 COL5A1 PGM2L1 AURKB ZNF350 ZNF600 ZNF681 LRIG1 SGK3 COLEC11 NFE2L3 STC2 ZNF549 ZNF431 ARRDC4
ZNF577 ZNF439 TXNIP GJD3 NIBAN1 DSEL LHFPL3 SYTL2 ZNF468 ZNF486 ZNF850 SLC7A11 ADM ZNF441 BIRC3 ZFP3 HDAC9 IFIT1 ZNF419 ZNF559 ATF3 MELTF IRS2 TET1 FANCA
DMD ZNF10 VSIG2 LPAR1 ZNF788P IFI44L CHAF1B WDR35 RNF182 ZNF71 ZNF302 ZNF85 DDR2 CPA4 PCDHGA5 RNF125 NRP1 VCAN IFIT3 ZNF502 ZNF814 ZNF221 ARFGEF3 PLPPR3 MME
FHDC1 RIGI GBP4 CCND1 E2F7 ZNF718 ZNF93 ZNF37A ZNF418 MLF2 ZNF608 ZNF551 PDE4B HERC5 CELSR1 ZNF578 SERPINE1 ZNF292 XYLT1 CITED2 USP44 IGFBP3 JMY ADAMTS1 ZNF84
ZFP69B ZNF506 MAP1B ZNF836 QSER1 PSD3 AKAP12 ZNF155 ZNF879 ZNF841 ZNF749 ZNF100 VLDLR RGS2 POLR1B AUTS2 GPT2 PDE4D GNG4 NEDD4L PMAIP1 ZNF180 ZNF140 ZNF107 ZNF786
ZNF138 ZNF117 JAG1 BASP1 NDRG1 TCF7L2 ZNF33A ZNF501 KLF12 DHX15 TFPI BMAL2 ACVR2B BCL11A MX1 SATB1 CXCL8 NREP ZNF507 ZNF530 ZNF283 CREBRF PRKCSH ID3 ERRFI1
CERS4 GJA1 NEURL1 AK4 ZNF738 PIGU IFI44 BEND4 ANK3 GNPDA1 PGF CEMIP2 ZNF480 ZNF700 ZNF680 ZNF519 FN1 HECA KLF4 TINAGL1 NT5E GPM6B XAF1 SP4 SHISA2
ZNF132 SLC39A10 ABCA1 POLR1G SORL1 TRANK1 PLK2 PUS7L SLC5A3 ZNF423 SKIL JUN HIP1 MN1 NPTX2 NR3C2 ICAM1 SOCS2 AHR ENC1 PCDH9 GLIS3 ZNF790

Transcription factor: ZNF470 (zinc finger protein 470)
